HOXB5 (homeobox B5)
Homo sapiens, ChEA3 tissue library, fibroblast

Content: genes co-expressed with the factor in samples of this tissue

Co-expressed genes (300):
HOXB6, PDLIM4, AC073065.3, SH3BGRL3, NDUFAF8, RP11-351N4.4, KRTAP23-1, AC107399.1, TRBJ1-1, DNM1P30, HOXA5, TRAPPC2P9, VN1R65P, IGHVIII-47-1, RP11-776A13.4, MTND2P25, RP11-507F16.1, TRIM60P8Y, RARRES2P5, AC087651.1, IGLJ4, RP11-1O2.2, RP11-561G1.3, AC012306.2, IGLVIV-53,
IGLJ6, TRAPPC2P5, TRAJ24, RP11-441G8.1, UBE2V1P10, DNAJC19P2, CDY2B, RP11-284H12.1, AC005042.1, AC006499.9, AC007322.5, AC008622.1, AC008641.1, AC008746.10, AC010154.2, AC010518.3, AC011380.1, AC012363.1, AC015818.6, AC016734.1, AC017019.1, AC018902.1, AC022210.1, AC026449.1, AC055866.1,
AC063956.1, AC063956.2, AC069499.1, AC073130.2, AC087499.8, AC098784.1, AC104581.1, AC105009.1, AL135842.1, AL138751.1, AL158839.1, AL162426.1, AL356135.1, AP001888.1, CH17-184J24.3, CH17-184J24.4, CH17-184J24.5, CH17-212P11.6, CH17-220P3.1, CH17-220P3.2, CH17-220P3.3, CR759815.1, CR847794.1, CT476828.1, CT476828.10,
CT476828.12, CT476828.13, CT476828.14, CT476828.15, CT476828.16, CT476828.17, CT476828.18, CT476828.19, CT476828.2, CT476828.23, CT476828.24, CT476828.25, CT476828.3, CT476828.4, CT476828.6, CT476828.7, CT476828.8, CT476828.9, CTD-2057D4.2, CTD-3216D2.4, CYP3A137P, DASS-397D15.4, DASS-397D15.5, DEFA1B, DUX4L12,
FAM197Y1P, GS1-388B5.8, GU182339.6, GU182343.5, GU182352.6, GU182354.3, GU182354.5, GU182358.3, HCG19P, HLA-N, IGHD1-1, IGHD1-14, IGHD1-20, IGHD1-26, IGHD1-7, IGHD1OR15-1A, IGHD1OR15-1B, IGHD2-15, IGHD2-2, IGHD2-21, IGHD2-8, IGHD3-10, IGHD3-16, IGHD3-22, IGHD3-3,
IGHD3-9, IGHD3OR15-3A, IGHD3OR15-3B, IGHD4-11, IGHD4-17, IGHD4-23, IGHD4-4, IGHD4OR15-4A, IGHD4OR15-4B, IGHD5-12, IGHD5-18, IGHD5-24, IGHD5-5, IGHD5OR15-5A, IGHD5OR15-5B, IGHD6-13, IGHD6-19, IGHD6-25, IGHD6-6, IGHD7-27, IGHJ1, IGHJ1P, IGHJ2, IGHJ6, IGHV1-14,
IGHV1OR16-2, IGHV3-37, IGHV3-52, IGHV3-54, IGHV3-65, IGHVII-62-1, IGHVII-65-1, IGHVIII-11-1, IGHVIII-22-2, IGHVIII-5-2, IGKV2-36, IGKV2-38, IGKV2-4, IGKV3-34, KB-1582A10.2, KRT18P53, KRTAP19-11P, MAS1LP1, MICG, MRPS5P3, MTND1P1, NMTRS-TGA3-1, OR2AQ1P, OR2T7, PRR20FP,
RBMY2YP, RP1-197O17.3, RP1-66C13.2, RP11-1437A8.2, RP11-1437A8.7, RP11-145M9.2, RP11-147B8.3, RP11-157B13.10, RP11-168J5.2, RP11-23E10.5, RP11-23E10.7, RP11-324E6.8, RP11-32B5.4, RP11-366N18.5, RP11-395E19.5, RP11-417P24.1, RP11-432M8.4, RP11-467N20.8, RP11-468N14.3, RP11-468N14.8, RP11-483E23.10, RP11-483E23.12, RP11-529J17.5, RP11-536P16.11, RP11-552E4.4,
RP11-552J9.13, RP11-564H18.1, RP11-56L13.6, RP11-586K12.7, RP11-726G23.8, RP11-932O9.3, RP4-608O15.3, RP4-655C5.7, RP5-905H7.6, RP6-166C19.12, RP6-166C19.13, RP6-166C19.15, RP6-166C19.16, RP6-166C19.17, RP6-166C19.18, RP6-166C19.19, RP6-166C19.20, RP6-166C19.21, RP6-166C19.23, RPL41P1, SPDYE13, ELOCP13, ELOCP35, TEX28P1, TEX28P2,
TRBD1, TRBV8-1, TRDD1, TRDD2, TRDD3, TRDJ1, TRIM60P10Y, TRIM60P11Y, TSPY16P, TSPY25P, USP9YP17, USP9YP18, USP9YP24, USP9YP8, VN1R105P, WI2-1043J20.1, WI2-2221J1.1, XXBAC-BCX105G6.11, ZNF736P2Y, MTCO1P56, RP11-139F9.1, RP11-344N17.13, RP11-42I10.3, RP11-790L1.3, RP11-812E19.12,
YWHAEP2, IGHD2OR15-2A, IGHD2OR15-2B, AC005176.3, BPY2DP, HPRT1P3, RBMY2UP, RP11-317O24.3, RP11-340I6.11, RPS29P26, RP11-762J3.1, RP11-373F14.1, AC007967.2, KRTAP20-4, TSPY23P, CTB-83J4.3, GU182338.2, GU182360.3, IGHV7-34-1, RP11-363E6.1, USP9YP11, RP11-17E15.1, RP11-536P16.3, IGLVI-20, MTND3P20,
RP11-5K16.3, RP11-548K12.11, RP11-373F14.2, CYP3A54P, GU182351.11, IGHVII-53-1, IGHV1OR16-4, TSPY14P, RP11-432M8.20, RP11-593P24.4, IGHJ2P, IGHVII-26-2, IGHVII-33-1, IGLV3-30, RP11-163I18.2, ELOCP9, AC137675.1, RBMY1KP, RP1-85D24.4, RP11-475F14.1, CYP4A43P, RP11-448N11.3, RP11-733D4.2, GU182353.5, GU182355.5
